Organism: Rattus norvegicus
Source: miEAA, miRWalk GO mature

microRNAs (1):
- rno-miR-26a-5p

microRNA set: GO0034399 nuclear periphery
